# TAN-ALMURSHEDI SYNDROME

Organism: Rattus norvegicus
Source: Rat Genome Database disease ontology annotations
Evidence codes: ISO sequence orthology

This disease is an autosomal recessive neurodevelopmental disorder characterized by intrauterine growth retardation, poor overall growth with short stature and microcephaly, hypotonia, global developmental delay with impaired intellectual development, poor or absent speech, spasticity, and dysmorphic facial features.

Genes annotated directly (1):
- Drg1 (developmentally regulated GTP binding protein 1): ISO from OMIM; ISO from ClinVar PMID:25741868

Identifier: DOID:9007532
Synonyms: TANALS
Parent terms: is a Neurodevelopmental Disorders; is a Multiple Abnormalities
